Organism: Homo sapiens
Source: Harmonizome dataset GO Cellular Component Annotations 2025
Set type: cellular component
Association: gene-cellular component associations from curated gene annotations
Measurement: association by literature curation

Genes (109):
CABP7, AP1S2, STX16, BPNT2, CLTA, AP1B1, AP4E1, BAIAP3, VPS52, HLA-DPA1, GOLPH3L, M6PR, LLGL1, TMEM165, COG5, USP6NL, STX6, HLA-DRB5, AP1S1, RIC1, AP4S1, AP1M2, RAB11A, ARFIP1, HLA-DRB1,
ATP9A, AP1M1, VPS51, AP4M1, VPS13B, CLBA1, COG6, AP1S3, SLC9A8, KIF13A, ARFIP2, COG3, HLA-DQA1, NSG2, SLC30A6, COG1, HLA-DRA, NDST1, COG7, MARCHF1, ST3GAL1, MMP24, COG2, RAB8A, CALN1,
HLA-DQB2, VAMP3, VPS54, HLA-DRB4, AFTPH, RAB31, AP1G1, APP, TMEM79, PLD4, FCMR, LGR6, LGR5, RAB6A, HLA-DRB3, RAB9A, ATP7B, ATP2C2, COG4, RGPD1, VTI1A, HLA-DQA2, GNAS, FUT9, BOK,
CRACR2A, SCAMP1, RAB3IP, SYS1, RHOBTB3, CLVS2, TEPSIN, HTR7, VPS53, ATP7A, MYO1B, SCAMP3, STX10, CLTC, CLVS1, AKR1B10, VAMP4, NSG1, SLC30A5, ASAP1, RAB11FIP3, CD74, SCAMP5, CLIP3, SCAMP4,
COG8, RABEPK, ARFRP1, AP4B1, PICK1, RAB43, IGF2R, SCAMP2, SLC24A5

Gene set: trans-Golgi network membrane
The lipid bilayer surrounding any of the compartments that make up the trans-Golgi network. (Gene Ontology, GO_0032588)
Link: http://amigo.geneontology.org/amigo/term/GO:0032588
